Gene list: risc-loading complex
Species: Homo sapiens
Database: Harmonizome dataset GO Cellular Component Annotations 2015
Description: A trimeric ribonucleoprotein complex that and is required for the formation of a mature RNA induced silencing complex (RISC). In humans the complex is composed of the endonuclease Dicer (DICER1) and TRBP (TARBP2) in association with the Argonaute protein Ago2 (EIF2C2/AGO2). Within the complex, Dicer and TRBP are required to process precursor miRNAs (pre-miRNAs) to mature miRNAs and then load them onto Ago2. Ago2 bound to the mature miRNA constitutes the minimal RISC and may subsequently dissociate from Dicer and TRBP. (Gene Ontology, GO_0070578)
Link: http://amigo.geneontology.org/amigo/term/GO:0070578
Set type: cellular component

Genes (6):
- AGO1 (argonaute RISC component 1)
- TARBP2 (TARBP2 subunit of RISC loading complex)
- AGO4 (argonaute RISC component 4)
- AGO2 (argonaute RISC catalytic component 2)
- AGO3 (argonaute RISC catalytic component 3)
- DICER1 (dicer 1, ribonuclease III)
